UC-3 iModulon
Escherichia coli K-12 MG1655, iModulonDB, dataset precise1k

Function: Unknown
Category: Uncharacterized
Method: independent component analysis of an RNA expression compendium
Expression variance explained: 0.77%

Member genes:
- gcd (b0124): quinoprotein glucose dehydrogenase [Carbohydrate transport and metabolism]
- cdaR (b0162): DNA-binding transcriptional activator CdaR [Transcription]
- malZ (b0403): maltodextrin glucosidase [Carbohydrate transport and metabolism]
- cstA (b0598): carbon starvation protein A [Signal transduction mechanisms]
- cspD (b0880): DNA replication inhibitor [Transcription]
- ompF (b0929): outer membrane porin F [Cell wall/membrane/envelope biogenesis]
- ynfM (b1596): putative transporter YnfM [Amino acid transport and metabolism]
- asr (b1597): acid shock protein
- uidC (b1615): outer membrane porin family protein [Cell wall/membrane/envelope biogenesis]
- uidB (b1616): glucuronide:H(+) symporter [Carbohydrate transport and metabolism]
- uidA (b1617): beta-glucuronidase [Carbohydrate transport and metabolism]
- uidR (b1618): DNA-binding transcriptional repressor UidR [Transcription]
- fadD (b1805): fatty acyl-CoA synthetase [Lipid transport and metabolism]
- mtfA (b1976): Mlc titration factor [Function unknown]
- mglC (b2148): D-galactose/methyl-galactoside ABC transporter membrane subunit [Carbohydrate transport and metabolism]
- mglA (b2149): D-galactose/methyl-galactoside ABC transporter ATP binding subunit [Inorganic ion transport and metabolism]
- mglB (b2150): D-galactose/methyl-galactoside ABC transporter periplasmic binding protein [Carbohydrate transport and metabolism]
- yeiQ (b2172): putative dehydrogenase, NAD-dependent [Carbohydrate transport and metabolism]
- fadJ (b2341): 3-hydroxyacyl-CoA dehydrogenase FadJ [Lipid transport and metabolism]
- fadI (b2342): 3-ketoacyl-CoA thiolase FadI [Lipid transport and metabolism]
- fadL (b2344): long-chain fatty acid outer membrane channel/bacteriophage T2 receptor [Cell wall/membrane/envelope biogenesis]
- csiE (b2535): stationary phase inducible protein CsiE [Transcription]
- hcaR (b2537): DNA-binding transcriptional dual regulator HcaR [Transcription]
- ygaY (b2681): putative transporter YgaY, N-terminal fragment [Amino acid transport and metabolism]
- kduI (b2843): 5-dehydro-4-deoxy-D-glucuronate isomerase [Carbohydrate transport and metabolism]
- yqeF (b2844): putative acyltransferase [Lipid transport and metabolism]
- ebgC (b3077): DUF386 domain-containing evolved beta-D-galactosidase subunit beta [Carbohydrate transport and metabolism]
- uxaA (b3091): D-altronate dehydratase [Carbohydrate transport and metabolism]
- uxaC (b3092): D-glucoronate/D-galacturonate isomerase [Carbohydrate transport and metabolism]
- kbaZ (b3132): tagatose-1,6-bisphosphate aldolase 1 subunit KbaZ [Carbohydrate transport and metabolism]
- agaV (b3133): N-acetyl-D-galactosamine specific PTS enzyme IIB component [Carbohydrate transport and metabolism]
- nanA (b3225): N-acetylneuraminate lyase [Coenzyme transport and metabolism]
- tsgA (b3364): putative transporter TsgA [Carbohydrate transport and metabolism]
- yhfZ (b3383): putative DNA-binding transcriptional regulator YhfZ [Transcription]
- pck (b3403): phosphoenolpyruvate carboxykinase (ATP) [Nucleotide transport and metabolism]
- malQ (b3416): 4-alpha-glucanotransferase [Carbohydrate transport and metabolism]
- malP (b3417): maltodextrin phosphorylase [Carbohydrate transport and metabolism]
- malT (b3418): DNA-binding transcriptional activator MalT [Transcription]
- treF (b3519): cytoplasmic trehalase [Carbohydrate transport and metabolism]
- mtlA (b3599): mannitol-specific PTS enzyme IICBA component [Carbohydrate transport and metabolism]
- mtlD (b3600): mannitol-1-phosphate 5-dehydrogenase [Carbohydrate transport and metabolism]
- mtlR (b3601): transcriptional repressor MtlR [Transcription]
- dinD (b3645): DNA damage-inducible protein D [Function unknown]
- mdtL (b3710): efflux pump MdtL [Amino acid transport and metabolism]
- fadA (b3845): 3-ketoacyl-CoA thiolase [Lipid transport and metabolism]
- fadB (b3846): dodecenoyl-CoA delta-isomerase, enoyl-CoA hydratase, 3-hydroxybutyryl-CoA epimerase, 3-hydroxyacyl-CoA dehydrogenase [Lipid transport and metabolism]
- glpK (b3926): glycerol kinase [Nucleotide transport and metabolism]
- glpF (b3927): glycerol facilitator [Carbohydrate transport and metabolism]
- yjcB (b4060): uncharacterized protein YjcB [Function unknown]
- ybdD (b4512): conserved protein YbdD [Function unknown]
- sgrT (b4662): putative inhibitor of the PtsG glucose transporter [Energy production and conversion]
